microRNA set: PPP1R7
Species: Homo sapiens
Database: miEAA, miRTarBase mature

microRNAs (3):
hsa-miR-320a-3p, hsa-miR-454-3p, hsa-let-7b-5p
